Organism: Mus musculus
Source: Gene Ontology annotations
Aspect: biological process
Evidence codes: IEA electronic annotation; IMP mutant phenotype; ISO sequence orthology; ISS sequence or structural similarity

Genes annotated directly (2):
- Abcd3 (ATP-binding cassette, sub-family D member 3): involved in, IMP PMID:25168382
- Hacl1 (2-hydroxyacyl-CoA lyase 1): involved in, ISS; IEA; ISO

GO term: phytanic acid metabolic process
The chemical reactions and pathways involving phytanic acid.
Identifier: GO:1903512
Synonyms: phytanic acid metabolism
Parent terms: is a long-chain fatty acid metabolic process; is a methyl-branched fatty acid metabolic process
